Regulator: GRHL1 (grainyhead like transcription factor 1)
Organism: Homo sapiens
Source: RegNetwork

Targets (3):
- CYP11A1 (cytochrome P450 family 11 subfamily A member 1)
- GRHL3 (grainyhead like transcription factor 3)
- GRHL1 (grainyhead like transcription factor 1)
